# PSAT deficiency

Organism: Homo sapiens
Source: GenCC gene-disease validity submissions

Genes (1):
- PSAT1 (phosphoserine aminotransferase 1): strong (autosomal recessive, Labcorp Genetics (formerly Invitae)) PMID:17436247 PMID:25152457; supportive (autosomal dominant, Orphanet) PMID:17436247

Identifier: MONDO:0012596
